GO term: cellular response to lipid
Species: Sus scrofa
Database: Gene Ontology annotations
Description: Any process that results in a change in state or activity of a cell (in terms of movement, secretion, enzyme production, gene expression, etc.) as a result of a lipid stimulus.
Identifier: GO:0071396
Parent terms: is a response to lipid; is a cellular response to chemical stimulus
Child terms with annotated genes: cellular response to sterol (10); cellular response to lipopolysaccharide (85); cellular response to retinoic acid (22); cellular response to vitamin D (7); cellular response to prostaglandin stimulus (8); cellular response to steroid hormone stimulus (61); cellular response to estradiol stimulus (17); cellular response to testosterone stimulus (1); cellular response to fatty acid (7); cellular response to triglyceride (1); cellular response to lipid hydroperoxide (1); cellular response to bile acid (3); cellular response to forskolin (6); cellular response to phorbol 13-acetate 12-myristate (3)
Aspect: biological process
Evidence codes: IEA electronic annotation

Genes annotated directly: involved in, IEA (75):
F1RHS9 OR51E2 OR51M1 PLCG2 A0A8W4F9D7 F1RIH4 OR51V1 A0A287BH94 OR51L1 OR51S1 A0A287AX08 F1RHR2 LOC100518500 LOC110255251 A0A8W4FB77 A0A8W4FH19 A0A287ASE7 OR56A1 OR51T1 LOC100737744 A0A8W4F6S5 OR51B5 OR51G2 A0A286ZYL6 LOC110258216
F1RIK6 A0A287BC29 OR51Q1 A0A8W4FEQ0 A0A8W4FAJ0 A0A5G2Q6Z5 A0A8D0PS95 A0A8W4FES2 OR51F1 A0A8W4FMT8 A0A8W4FEH0 A0A8W4FCP1 A0A5G2QMS7 OR51E1 A0A8W4FMV0 LOC100523079 F1RHN9 A0A287AY67 F1RIM6 OR51C1 TREM2 F1RHQ5 A0A5G2QW81 OR51G1 A0A286ZXG0
A0A5G2R6C2 A0A5G2RF06 A0A8W4FN61 A0A287BQP6 OR51I1 A0A5G2QL22 A0A287BKM0 LOC100520442 SYK A0A5G2QEC2 F1RIL2 LOC110258217 A0A8D0PTM3 LOC100518850 F1RHR1 A0A286ZQG1 A0A287ASI6 OR51A7 TFPI OR51F2 A0A287BLL3 F1RMK1 F1RJA0 OR56B1 A0A8W4FB32

Further genes annotated to more specific terms (210):
ATP1A2, JUN, PDK3, CXCL8, IL1A, GPER1, ADAM9, BRINP3, PGR, ACOD1, LOC102165761, STRA8, TRAF6, GPLD1, KCNK10, CD180, VIM, NEDD4, SRC, PPARA, PIM1, SBNO2, NKX3-1, RAMP3, ANKRD13C,
ADAM15, CD6, ESR2, VDR, CX3CR1, NEUROD1, AQP1, HMGB2, WNT5A, NFKBIL1, PDE3A, SCGB2A2, GFI1, KAT5, RXRA, RARA, LOC110258578, PTGDR, CFTR, H2AZ1, FFAR1, MYOD1, SHPK, FES, UBR5,
TNFAIP3, ANXA1, GPR155, SPHK2, PPBP, ADCY5, TWF2, PTGER2, CREB1, IL18, IRAK1, PTK7, IRAK4, NFKBIZ, AKAP8, CALCOCO1, SSTR5, ZDHHC7, LBP, TNIP2, PLSCR4, NCOA1, TRIP4, TESC, TNFRSF1B,
CHMP5, CACTIN, NR3C1, SELENOS, LOC100520680, LOC110255300, ATM, NCOA3, ESR1, SPP1, KLF9, MIR224, PTK2B, POU4F2, MYOG, TLR4, RXRB, CRHBP, TRIM41, NFKBIA, DGKQ, GSK3A, TLR1, PAQR8, CASP7,
KDM4C, ESRRB, DAXX, NR1D1, NFKB1, CASP9, SCARB1, IRAK2, TLR2, RWDD1, TLR6, PAQR7, CD14, IL10, LDOC1, TNFRSF1A, CES1, KCNK4, KDM3A, PHB1, SERPINE1, CTR9, OSR1, C1orf116, PPARGC1B,
BRINP2, SFRP1, PDK4, INSIG1, ESRRG, VPS54, SAFB, NR3C2, ATP1A1, GPBAR1, DAB2IP, MIMS2, PTAFR, ABCA1, PPM1E, ZMIZ1, TNIP3, UBE3A, RELA, IL1B, MLC1, AXL, TMF1, SSTR1, ADTRP,
PLSCR3, STAP1, CYP7A1, NR1H3, AR, HTRA2, SNW1, NFKBIB, F1RTW1, MEF2C, MED1, PTGER4, ZNF703, ADCY6, MAP4K1, SMO, CCL27, JAK2, NUGGC, POU4F1, BPI, LCOR, MIR431, LY96, RHOA,
HAVCR2, AHR, OSBPL7, RXRG, MALT1, MMP8, SOX9, LRP6, CYP26B1, METTL1, MGST1, RET, CCL19, TNIP1, AMCF-II, CXCL13, XBP1, PADI2, LOC102166523, PABPN1, NRIP1, CDON, INSIG2, ESRRA, PLAA,
YWHAH, NR2E3, URI1, BRINP1, NR1H4, MIR342, ABHD2, ABL2, TFAP4, PTK6
